microRNA set: WP24 Peptide GPCRs
Species: Homo sapiens
Database: miEAA, miRWalk Pathways mature

microRNAs (24):
hsa-miR-224-5p, hsa-miR-877-5p, hsa-miR-1-3p, hsa-miR-148b-3p, hsa-miR-181a-5p, hsa-miR-335-5p, hsa-miR-203a-3p, hsa-miR-802, hsa-miR-17-3p, hsa-miR-26b-5p, hsa-miR-27b-3p, hsa-miR-148a-3p, hsa-miR-320a-3p, hsa-miR-150-5p, hsa-miR-106b-5p, hsa-miR-744-5p, hsa-let-7a-5p, hsa-miR-128-3p, hsa-miR-146a-5p, hsa-miR-200c-3p, hsa-miR-142-3p, hsa-miR-21-5p, hsa-miR-124-3p, hsa-miR-155-5p
